microRNA set: melanosome
Species: Homo sapiens
Database: miEAA, miRPathDB GO Cellular component mature

microRNAs (27):
- hsa-miR-1-3p
- hsa-miR-124-3p
- hsa-miR-1250-5p
- hsa-miR-1299
- hsa-miR-130a-3p
- hsa-miR-130b-3p
- hsa-miR-155-5p
- hsa-miR-15b-5p
- hsa-miR-16-5p
- hsa-miR-17-3p
- hsa-miR-193b-3p
- hsa-miR-22-3p
- hsa-miR-23b-3p
- hsa-miR-30a-5p
- hsa-miR-324-3p
- hsa-miR-4468
- hsa-miR-484
- hsa-miR-582-5p
- hsa-miR-597-3p
- hsa-miR-615-3p
- hsa-miR-6878-5p
- hsa-miR-7-5p
- hsa-miR-760
- hsa-miR-877-3p
- hsa-miR-92a-3p
- hsa-miR-93-3p
- hsa-miR-95-3p
